# EMILIN-1-related connective tissue disease

Organism: Homo sapiens
Source: Orphanet rare diseases and associated genes

A rare hereditary disease with peripheral neuropathy characterized by distal sensorimotor or motor neuropathy of the lower limbs with muscle weakness and atrophy. Some patients show overt connective tissue disease with signs and symptoms like increased skin elasticity and easy bruising (but no atrophic scarring), decreased clotting, aortic aneurysms, joint hypermobility, and recurrent tendon ruptures.

Associated genes (1):
- EMILIN1 (elastin microfibril interfacer 1): disease-causing germline mutation(s), PMID:26462740

Identifier: ORPHA:485418
Parent terms: is a Rare hereditary systemic disease with peripheral neuropathy
